microRNA set: alpha-(1->3)-fucosyltransferase activity
Species: Homo sapiens
Database: miEAA, miRPathDB GO Molecular function mature

microRNAs (1):
- hsa-miR-5681a
